Organism: Homo sapiens
Source: Harmonizome dataset HPO Gene-Disease Associations
Set type: phenotype
Association: gene-phenotype associations by mapping disease genes to disease phenotypes
Measurement: association by data aggregation

Genes (182):
ACTB, ACTG1, ADGRG1, AHI1, AIPL1, AKT3, ANKRD11, ARFGEF2, ARHGAP31, ARL13B, ARX, ASPM, ASXL1, ATP6V0A2, ATR, B3GALNT2, B3GNT1, B9D1, BMPER, CASK, CC2D2A, CCBE1, CCDC22, CCND2, CEP152,
CEP290, CEP41, COL18A1, COL4A1, CPLANE1, CPT2, CRB1, CRPPA, CRX, CSPP1, DCHS1, DCX, DHCR24, DHCR7, DOCK6, DYNC1H1, EIF2AK3, EPG5, ERCC1, ETFA, ETFB, ETFDH, FAM111A, FAT4, FGFR3,
FH, FIG4, FKRP, FKTN, FLNA, FMR1, FOXG1, FRAS1, FREM2, FTO, GDF6, GLI2, GPSM2, GPX4, GRIP1, GUCY2D, HIC1, HSD17B4, HYLS1, IBA57, IMPDH1, INPP5E, IQCB1, KAT6B, KCNJ13,
KIF2A, KIF5C, KIFBP, LAMA2, LARGE1, LCA5, LRAT, MECP2, MED12, MKS1, MLYCD, MT-CO1, MT-CO2, MT-CO3, MT-ND1, MT-ND4, MT-ND5, MT-ND6, MT-TF, MT-TH, MT-TL1, MT-TQ, MT-TS1, MT-TS2, MT-TW,
NBN, NDE1, NEK1, NFIX, NMNAT1, NPHP1, NSDHL, OCLN, OFD1, PAFAH1B1, PDGFB, PDGFRB, PEX1, PEX10, PEX11B, PEX12, PEX13, PEX14, PEX16, PEX19, PEX2, PEX26, PEX3, PEX5, PEX6,
PHGDH, PIK3CA, PIK3R2, POMGNT1, POMGNT2, POMK, POMT1, POMT2, PSAT1, PTEN, RAB18, RAB3GAP1, RAB3GAP2, RD3, RDH12, RECQL4, RELN, RMND1, RNU4ATAC, RPE65, RPGRIP1, RPGRIP1L, RPS6KA3, RTTN, RXYLT1,
SF3B4, SLC20A2, SLC25A19, SNAP29, SPATA7, SRD5A3, SRPX2, STS, TBC1D20, TCTN1, TCTN2, TMEM138, TMEM216, TMEM231, TMEM237, TMEM67, TUBA1A, TUBA8, TUBB, TUBB2B, TUBB3, TUBGCP6, TUFM, TULP1, VIPAS39,
VLDLR, VPS33B, VTI1A, WASHC5, WDR62, YWHAE, ZNF423

Gene set: abnormality of neuronal migration
An abnormality resulting from an anomaly of neuronal migration, i.e., of the process by which neurons travel from their origin to their final position in the brain. (Human Phenotype Ontology, HP_0002269)
Link: http://compbio.charite.de/hpoweb/showterm?id=HP:0002269
